Organism: Rattus norvegicus
Source: Gene Ontology annotations
Aspect: biological process
Evidence codes: IBA biological aspect of ancestor; IDA direct assay; IEA electronic annotation; IMP mutant phenotype; ISO sequence orthology; ISS sequence or structural similarity

Genes annotated directly (30):
- AABR07002848.1: involved in, IEA
- Aup1 (AUP1, lipid droplet regulating VLDL assembly factor): involved in, IEA; ISS; IBA; ISO
- Ccdc47 (coiled-coil domain containing 47): acts upstream of or within, ISO | involved in, ISS; IEA; ISO
- Dnajc10 (DnaJ heat shock protein family (Hsp40) member C10): involved in, ISS; IEA; ISO
- Edem1 (ER degradation enhancing alpha-mannosidase like protein 1): acts upstream of or within, ISO | involved in, IEA; ISO
- Erlec1 (endoplasmic reticulum lectin 1): involved in, IEA; IBA; ISO
- Fbxo17 (F-box protein 17): involved in, IBA; IEA
- Fbxo2 (F-box protein 2): acts upstream of or within, ISO | involved in, IEA
- Fbxo27 (F-box protein 27): involved in, IEA
- Fbxo44 (F-box protein 44): involved in, IBA; IEA
- Fbxo6 (F-box protein 6): involved in, ISS; IBA; IEA; ISO
- Man1b1 (mannosidase, alpha, class 1B, member 1): acts upstream of or within, ISO | involved in, IBA; IEA; ISO
- Nploc4 (NPL4 homolog, ubiquitin recognition factor): involved in, IDA PMID:12847084; IBA; ISO
- Os9 (OS9, endoplasmic reticulum lectin): involved in, IEA; ISS; IBA; ISO
- Rcn3 (reticulocalbin 3): involved in, ISS; IEA; ISO
- Rhbdd1 (rhomboid domain containing 1): involved in, ISS; ISO
- Sdf2l1 (stromal cell-derived factor 2-like 1): acts upstream of or within, IMP PMID:23444373
- Sel1l (SEL1L adaptor subunit of SYVN1 ubiquitin ligase): involved in, ISS; IBA; IEA; ISO
- Sgta (small glutamine rich tetratricopeptide repeat co-chaperone alpha): involved in, ISS; ISO
- Syvn1 (synoviolin 1): acts upstream of or within, ISO | involved in, IBA; IEA; ISO
- Tmub1 (transmembrane and ubiquitin-like domain containing 1): involved in, IEA; IBA; ISO
- Tmub2 (transmembrane and ubiquitin-like domain containing 2): involved in, IEA; IBA
- Tor1a (torsin family 1, member A): involved in, ISS; IEA; ISO
- Ube2g2 (ubiquitin-conjugating enzyme E2G 2): acts upstream of or within, ISO | involved in, IEA; ISO
- Ube2j1 (ubiquitin-conjugating enzyme E2, J1): acts upstream of or within, ISO | involved in, IEA; ISO
- Ube4a (ubiquitination factor E4A): involved in, IEA; IBA
- Ube4b (ubiquitination factor E4B): involved in, IEA
- Ufd1 (ubiquitin recognition factor in ER associated degradation 1): involved in, IDA PMID:12847084; IBA; ISO
- Umod (uromodulin): acts upstream of or within, ISO
- Vcp (valosin-containing protein): involved in, IDA PMID:12847084; ISS; IEA; ISO

Genes annotated directly: involved in, ISO (14):
Sec61b Get4 Tmem129 Brsk2 Derl3 Rnf139 Selenos Derl1 Stt3b Edem2 Eif2ak3 Foxred2 Tmem67 Dnajb2

Genes annotated directly: involved in, ISS; IBA; ISO (8):
Dnajb9, Ubqln1, Ubxn4, Hsp90b1, Faf2, Yod1, Usp19, Bag6

Genes annotated directly: involved in, IBA (13):
Ankzf1, Calr, Calr3, Canx, Clgn, Faf1, Hspa5, Jkampl, Man1a2, Nccrp1, Rnf121, Sel1l2, Ubxn10

Genes annotated directly: involved in, IEA; ISO (10):
- Amfr (autocrine motility factor receptor)
- Dnajb12 (DnaJ heat shock protein family (Hsp40) member B12)
- Ecpas (Ecm29 proteasome adaptor and scaffold)
- Edem3 (ER degradation enhancing alpha-mannosidase like protein 3)
- Herpud1 (homocysteine inducible ER protein with ubiquitin like domain 1)
- Stub1 (STIP1 homology and U-box containing protein 1)
- Trim25 (tripartite motif-containing 25)
- Ubxn6 (UBX domain protein 6)
- Ubxn8 (UBX domain protein 8)
- Wfs1 (wolframin ER transmembrane glycoprotein)

Genes annotated directly: involved in, IBA; IEA; ISO (6):
- Erlin1 (ER lipid raft associated 1)
- Man1a1 (mannosidase, alpha, class 1A, member 1)
- Rnf185 (ring finger protein 185)
- Rnf5 (ring finger protein 5)
- Ube2j2 (ubiquitin-conjugating enzyme E2, J2)
- Ubqln2 (ubiquilin 2)

Genes annotated directly: involved in, IBA; ISO (5):
Trim13 Jkamp Derl2 Rnf103 Erlin2

Shown not to apply (1):
- Hsp90b1 : involved in, ISO

Complexes and other annotated entities (1):
- Vcp-Npl4-Ufd1 AAA ATPase complex: involved in, IDA PMID:12847084

Further genes annotated to more specific terms (3):
- Hm13 (histocompatibility minor 13)
- Bcap29 (B-cell receptor-associated protein 29)
- Afg2b (AAA ATPase AFG2B)

GO term: ERAD pathway
The protein catabolic pathway which targets endoplasmic reticulum (ER)-resident proteins for degradation by the cytoplasmic proteasome. It begins with recognition of the ER-resident protein, includes retrotranslocation (dislocation) of the protein from the ER to the cytosol, protein modifications necessary for correct substrate transfer (e.g. ubiquitination), transport of the protein to the proteasome, and ends with degradation of the protein by the cytoplasmic proteasome.
Identifier: GO:0036503
Synonyms: endoplasmic reticulum-associated degradation; protein degradation by ERAD
Parent terms: is a proteasomal protein catabolic process; is a response to endoplasmic reticulum stress; is a response to chemical
Child terms with annotated genes: retrograde protein transport, ER to cytosol (18)
